GO term: microtubule-based process
Species: Bos taurus
Database: Gene Ontology annotations
Description: Any cellular process that depends upon or alters the microtubule cytoskeleton, that part of the cytoskeleton comprising microtubules and their associated proteins.
Identifier: GO:0007017
Parent terms: is a cellular process
Child terms with annotated genes: microtubule cytoskeleton organization (384); microtubule-based movement (306); microtubule organizing center organization (76); spindle elongation (8); spindle midzone assembly (6)
Aspect: biological process
Further genes annotated only to more specific terms: 565
Evidence codes: IBA biological aspect of ancestor; IEA electronic annotation; ISS sequence or structural similarity

Genes annotated directly (3):
- KIFC3 (kinesin family member C3): involved in, IBA
- MAP3K11 (mitogen-activated protein kinase kinase kinase 11): involved in, IBA; IEA
- TUBB2B (tubulin, beta 2B class IIb): involved in, IEA; ISS

Genes annotated directly: involved in, IEA (34):
- A0ABI0NU26
- DCTN2 (dynactin subunit 2)
- DNAH14 (dynein axonemal heavy chain 14)
- DNAH2 (dynein axonemal heavy chain 2)
- DNAL4 (dynein axonemal light chain 4)
- DYNLL1 (dynein light chain LC8-type 1)
- DYNLL2 (dynein light chain LC8-type 2)
- HTT (huntingtin)
- KIFAP3 (kinesin associated protein 3)
- LOC100295712 (tubulin alpha-3 chain)
- LOC112443216 (tubulin alpha-1C chain)
- LOC533307 (tubulin beta chain)
- LOC782966 (tubulin alpha-1 chain)
- PAFAH1B1 (platelet activating factor acetylhydrolase 1b regulatory subunit 1)
- POC1B (POC1 centriolar protein B)
- RSPH1 (radial spoke head component 1)
- TUBA1A (tubulin, alpha 1a)
- TUBA1B (tubulin, alpha 1b)
- TUBA1C (tubulin alpha 1c)
- TUBA1D (tubulin, alpha 3d)
- TUBA3E (tubulin, alpha 3e)
- TUBA4A (tubulin alpha 4a)
- TUBA8 (tubulin alpha 8)
- TUBAL3 (tubulin alpha like 3)
- TUBB (tubulin beta class I)
- TUBB1 (tubulin beta 1 class VI)
- TUBB3 (tubulin beta 3 class III)
- TUBB4A (tubulin beta 4A class IVa)
- TUBB4B (tubulin beta 4B class IVb)
- TUBB6 (tubulin beta 6 class V)
- TUBD1 (tubulin delta 1)
- TUBE1 (tubulin epsilon 1)
- TUBG1 (tubulin gamma 1)
- TUBG2 (tubulin gamma 2)
